Organism: Homo sapiens
Source: Gene Ontology annotations
Aspect: biological process
Evidence codes: ISS sequence or structural similarity

Genes annotated directly (1):
- MYH6 (myosin heavy chain 6): involved in, ISS

GO term: visceral muscle development
The process whose specific outcome is the progression of the visceral muscle over time, from its formation to the mature structure.
Identifier: GO:0007522
Parent terms: is a muscle organ development
